# NSRP1

Organism: Homo sapiens
Source: miEAA, NPInter mature

microRNAs (2):
- hsa-miR-324-3p
- hsa-miR-186-3p
